Organism: Homo sapiens
Source: miEAA, miRPathDB GO Biological process mature

microRNAs (1):
- hsa-miR-17-5p

microRNA set: positive regulation of mitophagy in response to mitochondrial depolarization
